Organism: Homo sapiens
Source: HGNC gene groups

Members (40):
- MAGED1
- MAGEB4
- MAGEC1
- MAGEA8
- MAGEC3
- MAGEL2
- MAGEA6
- MAGEA7P
- MAGEA9
- MAGEB1
- MAGED4B
- MAGEB16
- MAGEA1
- MAGEH1
- MAGEF1
- MAGEA9B
- MAGEA10
- MAGEE2
- MAGEB3
- MAGEC2
- MAGEA2
- NSMCE3 (NSE3 component of SMC5/6 complex)
- MAGED4
- MAGEA5P
- MAGEA12
- MAGEB18
- MAGEB5
- MAGEA3
- MAGEA4
- MAGEA2B
- MAGEB6
- MAGEB17
- MAGED2
- MAGEA13P
- MAGEA11
- NDN
- MAGEB2
- MAGEB10
- MAGEE1
- TRO (trophinin)

Gene group: MAGE family (MAGE)
References: PMID:26342994.
Identifier: HGNC group 1136
